GOBP_NEGATIVE_REGULATION_OF_MYELOID_CELL_APOPTOTIC_PROCESS
Homo sapiens, MSigDB 2026.2.Hs, GO biological process

negative regulation of myeloid cell apoptotic process

Exact source: GO:0033033

Members (11):
- GHSR (growth hormone secretagogue receptor)
- SELENOS (selenoprotein S)
- MAEA (macrophage erythroblast attacher, E3 ubiquitin ligase)
- CCR5 (C-C motif chemokine receptor 5)
- NOD2 (nucleotide binding oligomerization domain containing 2)
- MIF (macrophage migration inhibitory factor)
- APOH (apolipoprotein H)
- EPO (erythropoietin)
- CCL5 (C-C motif chemokine ligand 5)
- IRF7 (interferon regulatory factor 7)
- MIRLET7B (microRNA let-7b)
